heme metabolic process (GO:0042168)
Rattus norvegicus, miEAA, GO Annotations indirect mature

microRNAs (8):
- rno-let-7a-5p
- rno-let-7d-5p
- rno-let-7e-5p
- rno-miR-126a-3p
- rno-miR-126a-5p
- rno-miR-210-3p
- rno-miR-29b-1-5p
- rno-miR-494-3p
